# GO0002437 inflammatory response to antigenic stimulus

Organism: Homo sapiens
Source: miEAA, miRWalk GO mature

microRNAs (36):
- hsa-miR-92a-3p
- hsa-let-7g-5p
- hsa-miR-1-3p
- hsa-miR-193b-3p
- hsa-miR-148a-3p
- hsa-miR-107
- hsa-miR-17-5p
- hsa-miR-106a-5p
- hsa-miR-26b-5p
- hsa-miR-148b-3p
- hsa-miR-100-5p
- hsa-miR-181a-5p
- hsa-miR-744-5p
- hsa-miR-326
- hsa-miR-34a-5p
- hsa-miR-18a-3p
- hsa-miR-877-3p
- hsa-miR-181c-5p
- hsa-let-7c-5p
- hsa-miR-130b-5p
- hsa-miR-335-5p
- hsa-miR-183-5p
- hsa-miR-16-5p
- hsa-miR-328-3p
- hsa-miR-34b-3p
- hsa-miR-22-3p
- hsa-let-7e-5p
- hsa-miR-27b-3p
- hsa-miR-25-3p
- hsa-miR-155-5p
- hsa-miR-652-3p
- hsa-miR-141-3p
- hsa-let-7b-5p
- hsa-miR-181d-5p
- hsa-miR-34c-5p
- hsa-miR-196a-5p
